# Fetal Development-L2-Cerebrum-Limbic System Neurons

Organism: Homo sapiens
Source: Enrichr library Azimuth 2023
Set type: marker genes of a cell type
Resource: https://azimuth.hubmapconsortium.org/

Genes (9):
CNTNAP2 RNF220 ERC2 NRXN1 NTNG1 TENM2 MEG3 RIMS2 RBFOX1
